# dendritic cell type 2, bone marrow

Organism: Homo sapiens
Source: Human Reference Atlas ASCT+B tables
Organ: bone marrow
References: https://doi.org/10.1016/j.immuni.2017.04.019

Gene markers (6):
FCGR2B CD1C FCER1A HLA-DPB1 HLA-DQA2 CLEC10A

Protein markers (10):
CD19-, HLA-DR+, CD123-, CD141-, CD14-/lo, CD1c+, CD56-, CD3-, CD11c+/lo, CD16-

Located in: Bone marrow
